GO term: protein-N-terminal asparagine amidohydrolase activity
Species: Xenopus laevis
Database: Gene Ontology annotations
Description: Catalysis of the reaction: N-terminal L-asparaginyl-[protein] + H+ + H2O = N-terminal L-aspartyl-[protein] + NH4+. This reaction is the deamidation of an N-terminal asparagine residue in a peptide or protein.
Identifier: GO:0008418
Parent terms: is a protein asparagine deamidase activity
Aspect: molecular function
Evidence codes: IEA electronic annotation

Genes annotated directly (2):
- ntan1.L (N-terminal asparagine amidase L homeolog): enables, IEA
- ntaq1.S (N-terminal glutamine amidase 1 S homeolog): enables, IEA
